Organism: Danio rerio
Source: Gene Ontology annotations
Aspect: biological process
Evidence codes: IGI genetic interaction; IMP mutant phenotype

Genes annotated directly (7):
- prok2 (prokineticin 2): acts upstream of or within, IGI with prokr1b PMID:28648499; IGI with gal PMID:28648499; IMP PMID:28648499
- qrfprb (pyroglutamylated RFamide peptide receptor b): acts upstream of or within, IGI with ZFIN:ZDB-GENO-160415-10 PMID:26865608; IGI with ZFIN:ZDB-GENO-160415-11 PMID:26865608
- tanc2b (tetratricopeptide repeat, ankyrin repeat and coiled-coil containing 2b): acts upstream of or within, IGI with ZFIN:ZDB-GENO-250409-1 PMID:36534563
- qrfp (pyroglutamylated RFamide peptide): acts upstream of or within, IGI with ZFIN:ZDB-GENO-160415-11 PMID:26865608
- slc18a2 (solute carrier family 18 member 2): acts upstream of or within, IMP PMID:34986152
- gal (galanin and GMAP prepropeptide): acts upstream of or within, IGI with prok2 PMID:28648499
- kcna2a: acts upstream of or within, IMP PMID:28223099

GO term: sleep
Any process in which an organism enters and maintains a periodic, readily reversible state of reduced awareness and metabolic activity. Usually accompanied by physical relaxation, the onset of sleep in humans and other mammals is marked by a change in the electrical activity of the brain.
Identifier: GO:0030431
Parent terms: is a multicellular organismal process
